# SALL1 (spalt like transcription factor 1)

Organism: Homo sapiens
Source: ChEA3 tissue library, innate immunity
Content: genes co-expressed with the factor in samples of this tissue

Co-expressed genes (300):
KCNA4, TUBB2BP1, KIF4B, RP11-367O10.1, NAP1L1P2, OTX2, HNRNPH1P3, ZFYVE9P1, AC011242.5, CLUHP6, HSPD1P8, RP11-129H15.4, SETP1, RP4-785G19.2, SOX14, RP11-438O11.1, RP11-447H19.1, SALL4P7, SERBP1P6, RP11-471G13.2, VDAC1P10, VTI1BP3, CTD-2538A21.1, POLD2P1, TUBB4BP7,
NPM1P43, RP11-574M7.2, TUBB8P6, RP11-730G20.2, AC006445.6, CTD-2122P11.1, EIF5P1, NPM1P8, TBL1Y, ATP5F1BP1, AC009502.1, KRT8P10, ATP5MC2P1, EIF4A1P6, ANP32BP1, EIF3LP3, AP000619.6, RP11-615I2.3, RP11-430C1.2, KRT8P51, RBMXP1, RP11-560G2.2, GAPDHP37, RPS15AP9, AC000077.2,
RP6-29D12.3, RPSAP28, ACTR3P3, POTEKP, EIF3EP1, RPL29P24, HSP90AB6P, AC099535.4, AF131215.1, CTB-85P21.1, RP11-329A14.2, RPL7P5, RP11-759L5.2, COP1P1, SLC25A5P5, PRPF38AP1, CCT4P1, RP5-1158E12.2, RP11-352B15.5, RP11-958J22.2, RPL4P3, RP11-147K6.2, RPL12P21, KRT8P18, CHCHD3P1,
RP3-406A7.1, RP5-836E8.1, LA16C-3G11.7, ARHGAP42P2, ACTBL2, PKLR, RP11-214N15.5, RHBDF1P1, RPSAP11, RPL17P51, MTHFD1P1, POU5F1P5, RP3-510O8.3, RP11-51C14.1, RP11-204K16.1, CDV3P1, RP11-400K9.2, BMI1P1, RP11-344H11.5, RP11-384B12.2, RP11-697N18.1, RP4-803A2.1, RP11-538P18.1, ARL2BPP2, RP11-558O12.1,
COX5BP1, RPS23P7, AC136616.1, PRR13P4, CSNK2A3, UBE2L4, RPSAP31, TGIF1P1, GAPDHP46, RP11-543E8.2, PSAT1P1, ARL6IP1P1, HSPD1P2, RP11-343B5.1, NPM1P52, VDAC2P2, RPL7AP38, AC108039.1, HNRNPA1P18, RP13-75G22.1, RP11-388B24.4, RP11-92C4.4, VDAC1P11, RP11-417L14.1, AHCYP8,
EEF1A1P16, RNF19BPY, RPL4P4, RPL24P4, EIF4BP6, RP1-136J15.5, ANP32BP3, CCT5P1, RP11-482L11.1, EEF1A1P7, HSP90AA6P, EEF1B2P2, RPSAP25, RPL21P6, RIOK3P1, RPL18P13, RP11-307I14.2, RP11-672L10.5, KRT14, RP11-567G24.1, RPL36AP6, SNRPGP8, EEF1A1P17, NUTF2P6, SDC4P,
CTC-260E6.2, RP11-313E4.1, RP11-37J13.1, BTF3L4P3, UBBP1, RANP6, SDAD1P2, RP5-837J1.1, UBBP4, AC068137.13, NUCLEOLINP2, RP1-101G11.2, RP6-204F4.2, RP11-864N7.2, CH17-53B9.2, KRT16P6, ACTN4P1, RP1-192P9.1, OGDHL, RP11-42O15.2, NPM1P49, HSP90AA5P, DPP3P1, EEF1A1P27, MYL6P2,
VTI1BP1, GAPDHP63, AC125238.2, RP11-795H16.2, RP4-800M22.1, RP11-18B16.1, AC005795.1, DNAJA1P3, RPS4XP6, RP11-44N17.1, PFN1P11, NCOR1P1, RP4-791C19.1, EIF1P4, SUCLA2P3, PABPC3, GAPDHP44, SHC1P1, VDAC1P3, RP11-829H16.2, RP3-486I3.4, RP3-514P16.1, FEN1P1, RAD23BP2, PA2G4P1,
NUTF2P7, CSNK1A1L, RP11-272G22.2, CTC-398G3.2, RP11-241J12.3, BTF3P7, RP1-91J24.1, HNRNPA3P16, RPS3AP22, OR8G2P, UBE2NL, BZW1P1, FOXN3P1, PTP4A1P2, FXYD6P1, CCNQP3, PCBP2P1, GAPDHP29, RP11-88E18.1, CTC-512J14.7, RP11-163G10.2, RPL17P20, PKMP2, AC004899.3, RP11-344L21.1,
NF1P12, RP11-215P8.1, EIF4A1P10, PFN1P1, PTPN2P2, SUPT20HL2, RPL34P33, RP11-313I2.6, RPS15AP25, DHX9P1, RP11-265G8.3, RPS23P4, RP11-512F24.1, RP11-572M11.2, SETP2, CTD-2061E19.1, ATP5PBP7, RP11-28P17.3, VDAC1P2, RP11-72K17.1, ANP32AP1, FGF4, GLDCP1, RP11-416L21.2, NECAP1P1,
RPS8P3, RP11-142L4.3, C1QBPP2, RFC3P1, HNRNPA1P46, RP11-157J24.1, GAPDHP65, RP11-138H8.4, RP11-126D17.1, LEFTY1, POLR2MP1, HNRNPA3P2, RP11-543B16.2, RPS4XP17, RP11-561N12.1, ACTBP11, AHCYP5, HSPD1P1, RP11-229A12.2, RP1-319M7.2, TCP1P1, AC009263.2, TMCO5B, PTBP1P, CTB-1I21.2,
RPL7L1P12, SALL4P1, ALDH7A1P3, RPS4XP21, EEF1A1P15, HNRNPA1L3, TUBBP8, CARD10, MTND5P10, RP11-328C8.2, SBF1P1, PARP1P1, EEF1A1P38, RP11-460I13.6, OR7E162P, ELL2P1, HNRNPA1P43, EIF2S2P3, ACTG1P21, RP11-305L7.5, RPL5P29, PGAM1P2, RAB6C, RP11-296A18.5, AC079753.5
